Organism: Saccharomyces cerevisiae S288C
Source: Saccharomyces Genome Database phenotype annotations

Genes whose perturbation gives this phenotype (1):
- ARG82 (inositol polyphosphate multikinase): null, classical genetics PMID:11119723

Phenotype: utilization of nitrogen source: absent (ornithine)
Parent terms: is a utilization of nitrogen source: absent
